Organism: Rattus norvegicus
Source: Rat Genome Database disease ontology annotations
Evidence codes: ISO sequence orthology

Genes annotated directly (2):
- Pnpla6 (patatin like domain 6, lysophospholipase): ISO from CTD; ISO from OMIM; ISO from ClinVar PMID:24355708
- Ocrl (OCRL, inositol polyphosphate-5-phosphatase): ISO from ClinVar PMID:16381338

Disease: Boucher-Neuhauser syndrome
A syndrome characterized by spinocerebellar ataxia, hypogonadotropic hypogonadism, and chorioretinal dystrophy that has material basis in homozygous or compound heterozygous mutation in PNPLA6 on 19p13.2.
Identifier: DOID:0111265
Synonyms: ataxia-hypogonadism-choroidal dystrophy syndrome; BNHS; chorioretinal dystrophy, spinocerebellar ataxia, and hypogonadotropic hypogonadism
Parent terms: is a autosomal recessive disease; is a hypogonadism; is a syndrome; is a fundus dystrophy; is a Spinocerebellar Ataxias
